# preweaning lethality

Organism: Mus musculus
Source: Mouse Genome Informatics, Mammalian Phenotype annotations of single-gene genotypes
Further genes annotated only to more specific terms: 5617

death anytime between fertilization and weaning age (Mus: approximately 3-4 weeks of age)

Genes whose perturbation gives this phenotype (7):
- Bmp5 (bone morphogenetic protein 5): Bmp5<se>/Bmp5<se-20H>
- Emc7 (ER membrane protein complex subunit 7): Emc7<tm1Lex>/Emc7<tm1Lex>
- Hic2 (hypermethylated in cancer 2): Hic2<Gt(RRN127)Byg>/Hic2<+> PMID:24748541
- Mms22l (MMS22-like, DNA repair protein): Mms22l<tm1a(EUCOMM)Wtsi>/Mms22l<tm1a(EUCOMM)Wtsi> PMID:24652767
- Pepd (peptidase D): Pepd<dal>/Pepd<dal> PMID:21472842
- Pls3 (plastin 3 (T-isoform)): Pls3<em1Bult>/Pls3<em1Bult> PMID:37751738; Pls3<em1Bult>/Y PMID:37751738
- Rnaseh2b (ribonuclease H2, subunit B): Rnaseh2b<tm1Hgu>/Rnaseh2b<tm1Hgu> PMID:22579044; Rnaseh2b<tm1a(EUCOMM)Wtsi>/Rnaseh2b<tm1a(EUCOMM)Wtsi> PMID:22579044

Identifier: MP:0010770
Parent terms: is a abnormal survival
Child terms with annotated genes: prenatal lethality (3064); lethality during fetal growth through weaning (2237); preweaning lethality, complete penetrance (4077); preweaning lethality, incomplete penetrance (2444)
